neutral L-amino acid:sodium symporter activity
Bos taurus, Gene Ontology annotations

Enables the transfer of a solute or solutes from one side of a membrane to the other according to the reaction: neutral L-amino acid(out) + Na+(out) = neutral L-amino acid(in) + Na+(in).

Identifier: GO:0005295
Synonyms: neutral amino acid:sodium symporter activity
Parent terms: is a amino acid:sodium symporter activity; is a neutral L-amino acid transmembrane transporter activity
Child terms with annotated genes: glycine:sodium symporter activity (4); L-asparagine:sodium symporter activity (3); L-glutamine:sodium symporter activity (1)
Aspect: molecular function
Evidence codes: IEA electronic annotation; ISS sequence or structural similarity

Genes annotated directly (2):
- SLC38A2 (solute carrier family 38 member 2): enables, ISS; IEA
- SLC6A15 (solute carrier family 6 member 15): enables, ISS; IEA

Further genes annotated to more specific terms (4):
- SLC6A9 (solute carrier family 6 member 9)
- SLC6A17 (solute carrier family 6 member 17)
- SLC6A5 (solute carrier family 6 member 5)
- SLC38A7 (solute carrier family 38 member 7)
